Organism: Mus musculus
Source: miEAA, KEGG mature

microRNAs (102):
- mmu-let-7b-5p
- mmu-miR-105
- mmu-miR-10a-5p
- mmu-miR-10b-5p
- mmu-miR-1187
- mmu-miR-1192
- mmu-miR-1195
- mmu-miR-1197-3p
- mmu-miR-1198-5p
- mmu-miR-124-3p
- mmu-miR-129-5p
- mmu-miR-133a-3p
- mmu-miR-149-5p
- mmu-miR-150-5p
- mmu-miR-153-3p
- mmu-miR-15a-5p
- mmu-miR-17-5p
- mmu-miR-181a-5p
- mmu-miR-182-5p
- mmu-miR-188-5p
- mmu-miR-1903
- mmu-miR-1912-3p
- mmu-miR-1b-5p
- mmu-miR-207
- mmu-miR-223-3p
- mmu-miR-24-3p
- mmu-miR-26a-5p
- mmu-miR-290a-5p
- mmu-miR-291a-3p
- mmu-miR-292a-5p
- mmu-miR-294-3p
- mmu-miR-295-3p
- mmu-miR-297a-5p
- mmu-miR-297b-3p
- mmu-miR-297b-5p
- mmu-miR-297c-5p
- mmu-miR-301b-3p
- mmu-miR-302a-3p
- mmu-miR-302b-3p
- mmu-miR-302d-3p
- mmu-miR-3064-5p
- mmu-miR-3085-3p
- mmu-miR-3089-5p
- mmu-miR-3097-3p
- mmu-miR-30e-5p
- mmu-miR-3110-5p
- mmu-miR-320-3p
- mmu-miR-324-3p
- mmu-miR-329-3p
- mmu-miR-335-3p
- mmu-miR-339-5p
- mmu-miR-340-5p
- mmu-miR-34b-5p
- mmu-miR-362-3p
- mmu-miR-362-5p
- mmu-miR-376c-3p
- mmu-miR-425-5p
- mmu-miR-466a-3p
- mmu-miR-466a-5p
- mmu-miR-466b-3p
- mmu-miR-466c-3p
- mmu-miR-466d-3p
- mmu-miR-466d-5p
- mmu-miR-466e-3p
- mmu-miR-466e-5p
- mmu-miR-466f-3p
- mmu-miR-466i-3p
- mmu-miR-466i-5p
- mmu-miR-466k
- mmu-miR-466l-5p
- mmu-miR-466m-3p
- mmu-miR-466n-3p
- mmu-miR-466o-3p
- mmu-miR-466p-3p
- mmu-miR-466p-5p
- mmu-miR-466q
- mmu-miR-467f
- mmu-miR-467g
- mmu-miR-495-3p
- mmu-miR-5098
- mmu-miR-511-3p
- mmu-miR-5112
- mmu-miR-5116
- mmu-miR-5125
- mmu-miR-5127
- mmu-miR-532-5p
- mmu-miR-541-5p
- mmu-miR-665-3p
- mmu-miR-669c-3p
- mmu-miR-669f-3p
- mmu-miR-669g
- mmu-miR-669m-3p
- mmu-miR-717
- mmu-miR-743a-3p
- mmu-miR-743b-3p
- mmu-miR-758-3p
- mmu-miR-7b-5p
- mmu-miR-804
- mmu-miR-879-3p
- mmu-miR-883b-5p
- mmu-miR-9-5p
- mmu-miR-96-5p

microRNA set: Taste transduction
